Organism: Bos taurus
Source: Gene Ontology annotations
Aspect: biological process
Evidence codes: IEA electronic annotation; ISS sequence or structural similarity

Genes annotated directly (1):
- BMP4 (bone morphogenetic protein 4): involved in, IEA; ISS

Further genes annotated to more specific terms (12):
BRD2, CD69, DKK1, EP300, FZD7, GLIS1, IL23A, JAK3, LOXL3, MESP1, SOX17, TBX21

GO term: regulation of cell fate commitment
Any process that modulates the frequency, rate or extent of cell fate commitment. Cell fate commitment is the commitment of cells to specific cell fates and their capacity to differentiate into particular kinds of cells. Positional information is established through protein signals that emanate from a localized source within a cell (the initial one-cell zygote) or within a developmental field.
Identifier: GO:0010453
Parent terms: is a regulation of developmental process; is a regulation of cellular process
Regulates: regulates cell fate commitment
Child terms with annotated genes: negative regulation of cell fate commitment (8); positive regulation of cell fate commitment (3); regulation of cell fate specification (4); regulation of T-helper 17 cell lineage commitment (7)
